Organism: Gallus gallus
Source: Gene Ontology annotations
Aspect: molecular function
Evidence codes: IBA biological aspect of ancestor; IEA electronic annotation; ISS sequence or structural similarity

Genes annotated directly (4):
- G3BP1 (G3BP stress granule assembly factor 1): enables, IBA; IEA
- RAD54L2 (RAD54-like 2 (S. cerevisiae)): enables, IEA
- SETX (senataxin): enables, IEA
- DDX1: enables, IEA; ISS

Further genes annotated to more specific terms (2):
- PIF1
- UPF1

GO term: DNA/RNA helicase activity
Unwinding of a DNA/RNA duplex, i.e. a double helix in which a strand of DNA pairs with a complementary strand of RNA, driven by ATP hydrolysis.
Identifier: GO:0033677
Synonyms: ATP-dependent DNA/RNA helicase activity
Parent terms: is a helicase activity; is a ATP-dependent activity, acting on DNA; is a ATP-dependent activity, acting on RNA; is a catalytic activity, acting on RNA
Child terms with annotated genes: 5'-3' DNA/RNA helicase activity (3)
